# lacrimal gland adenoid cystic carcinoma

Organism: Homo sapiens
Source: Harmonizome dataset DISEASES Text-mining Gene-Disease Association Evidence Scores
Set type: disease
Association: gene-disease associations from automated text-mining of biomedical literature
Measurement: association by text-mining

Genes (7):
- RPL39 (ribosomal protein L39)
- RPL39L (ribosomal protein L39 like)
- BCL2 (BCL2 apoptosis regulator)
- BIRC5 (baculoviral IAP repeat containing 5)
- MMP2 (matrix metallopeptidase 2)
- BAX (BCL2 associated X, apoptosis regulator)
- MMP9 (matrix metallopeptidase 9)
